# PMC8969903-Table 1.docx-0-AKT1 AKT1

Organism: Homo sapiens
Source: Enrichr library Rummagene kinases
Set type: gene sets mined from supplementary tables of open-access papers
Resource: https://rummagene.com/

Genes (10):
CDKN2A, DDX3X, FUBP1, KIT, MDM4, MSH2, NF2, PIK3R1, PTEN, SMO

Study: PMC8969903
